Gene set: KYSE180 OESOPHAGUS
Species: Homo sapiens
Database: Enrichr library Cancer Cell Line Encyclopedia
Set type: genes highly expressed in a cancer cell line relative to other lines
Resource: https://portals.broadinstitute.org/ccle/home

Genes (69):
CFAP57, KRT13, PRMT5, SOX15, LOC100507240, ASPG, RCE1, LRFN4, AP4S1, TBCCD1, LOC100505918, ZFP42, NOP9, LARGE2, KRT6A, NGDN, RYR1, LOC100506122, PTHLH, ACTRT3, UMPS, OR6W1P, TUBBP5, KRT5, IPO4,
CLEC2L, GALNTL5, ZNF556, MRPL47, TCHH, CYP3A4, SLC7A6OS, KRTAP4-2, KRT14, GBP6, CATSPERZ, TPRG1, IGHMBP2, LOC100131366, KRT6C, C20orf202, LINC00208, MIX23, CDIN1, PPFIA1, XK, NRG1, RAD9A, DUOXA1, BRDT,
OXGR1, CCDC8, KLHL11, TP63, RTP3, ABCF3, LOC100507033, KDM2A, CFAP251, PHC3, ADAM20, LOC100128881, CARD18, LTO1, OR1D2, TREML1, PCDHB1, SLC7A8, ESRG
